very-long-chain fatty acyl-CoA oxidase activity
Bos taurus, Gene Ontology annotations

Catalysis of the reaction: a very-long-chain 2,3-saturated fatty acyl-CoA + O2 = a very-long-chain (2E)-enoyl-CoA + H2O2.

Identifier: GO:0044535
Synonyms: very long chain fatty-acyl-CoA oxidase activity; very-long-chain acyl-CoA oxidase activity; VLC fatty-acyl-CoA oxidase activity
Parent terms: is a acyl-CoA oxidase activity
Aspect: molecular function
Evidence codes: IEA electronic annotation

Genes annotated directly (1):
- ACOX1 (acyl-CoA oxidase 1): enables, IEA
